Organism: Homo sapiens
Source: Harmonizome dataset HMDB Metabolites of Enzymes
Set type: metabolite
Association: protein-metabolite associations by manual literature curation
Measurement: association by literature curation

Genes (26):
- APOC2 (apolipoprotein C2)
- CEL (carboxyl ester lipase)
- CES1 (carboxylesterase 1)
- DGAT1 (diacylglycerol O-acyltransferase 1)
- DGAT2 (diacylglycerol O-acyltransferase 2)
- GPAT3 (glycerol-3-phosphate acyltransferase 3)
- LIPC (lipase C, hepatic type)
- LIPE (lipase E, hormone sensitive type)
- LIPF (lipase F, gastric type)
- LIPG (lipase G, endothelial type)
- LPL (lipoprotein lipase)
- MGLL (monoglyceride lipase)
- MOGAT1 (monoacylglycerol O-acyltransferase 1)
- MOGAT2 (monoacylglycerol O-acyltransferase 2)
- MOGAT3 (monoacylglycerol O-acyltransferase 3)
- MTTP (microsomal triglyceride transfer protein)
- P4HB (prolyl 4-hydroxylase subunit beta)
- PLB1 (phospholipase B1)
- PLIN4 (perilipin 4)
- PNLIP (pancreatic lipase)
- PNLIPRP1 (pancreatic lipase related protein 1)
- PNLIPRP2 (pancreatic lipase related protein 2 (gene/pseudogene))
- PNLIPRP3 (pancreatic lipase related protein 3)
- PNPLA2 (patatin like domain 2, triacylglycerol lipase)
- PNPLA3 (patatin like domain 3, 1-acylglycerol-3-phosphate O-acyltransferase)
- PNPLA4 (patatin like domain 4, phospholipase and triacylglycerol lipase)

Set: TG(20:4(5Z,8Z,11Z,14Z)/16:0/18:3(9Z,12Z,15Z))[iso6]
Link: http://www.hmdb.ca/metabolites/HMDB10519
